negative regulation of synaptic vesicle exocytosis
Sus scrofa, Gene Ontology annotations

Any process that stops, prevents or reduces the frequency, rate or extent of synaptic vesicle exocytosis.

Identifier: GO:2000301
Parent terms: is a negative regulation of regulated secretory pathway; is a regulation of synaptic vesicle exocytosis
Regulates: negatively regulates synaptic vesicle exocytosis
Aspect: biological process
Evidence codes: IBA biological aspect of ancestor

Genes annotated directly (1):
- RAP1A (RAP1A, member of RAS oncogene family): involved in, IBA
